Organism: Macaca mulatta
Source: Gene Ontology annotations
Aspect: biological process
Evidence codes: IEA electronic annotation

Genes annotated directly (1):
- USP7 (ubiquitin specific peptidase 7): involved in, IEA

GO term: symbiont-mediated disruption of host cell PML body
The process in which an organism effects a change that impairs the structure or function of the host PML body. A PML body is a nuclear body that reacts against SP100 auto-antibodies (PML = promyelocytic leukemia). The host is defined as the larger of the organisms involved in a symbiotic interaction.
Identifier: GO:0075342
Synonyms: catabolism by symbiont of host cell PML body; degradation by symbiont of host cell PML body; disassembly by symbiont of host cell PML body; disassembly by symbiont of host cell PML body during symbiotic interaction; disassembly by symbiont of host cell PML NB; disassembly by symbiont of host cell PML nuclear body
Parent terms: is a symbiont-mediated disruption of host cellular anatomical structure
